MESPIPERONE
Homo sapiens, Probes & Drugs

Targets (7):
- DRD3 (dopamine receptor D3): cellular pActivity 9.58
- ADRA1A (adrenoceptor alpha 1A): biochemical pActivity 8.0
- DRD4 (dopamine receptor D4): antagonist; biochemical pActivity 8.85; cellular pActivity 8.52
- DRD2 (dopamine receptor D2): antagonist; biochemical pActivity 10.07; cellular pActivity 9.88
- HTR2A (5-hydroxytryptamine receptor 2A): biochemical pActivity 9.07
- HTR2C (5-hydroxytryptamine receptor 2C): biochemical pActivity 9.07
- HTR2B (5-hydroxytryptamine receptor 2B): biochemical pActivity 9.07
